CTD Gene-Disease Associations
Organism: Homo sapiens
Source: Harmonizome
Disease-gene interactions from manually curated literature

Hypophosphatasia, Childhood: ALPL
Arnold-Chiari Malformation: ERF, PAX3, RARG, TGFB3
  Arnold-Chiari malformation consists of a downward displacement of the cerebellar tonsils and the medulla through the foramen magnum, sometimes causing hydrocephalus as a result of obstruction of CSF outflow. (Human Phenotype Ontology, HP_0002308)
Fibroma: ANTXR2, GRM1
Status Asthmaticus: REN, TNF, IL1B, IL6
  An asthma that is a life threatening condition with progressive respiratory failure, which does not respond to standard treatment. (Human Disease Ontology, DOID_9362)
Measles: CD46
  A viral infectious disease that results_in infection located_in skin, has_material_basis_in Measles virus, which is transmitted_by contact with oronasal secretions, or semen of an infected person. The infection has_symptom fever, has_symptom cough, has_symptom coryza, has_symptom conjunctivitis, and has_symptom maculopapular, erythematous rash. (Human Disease Ontology, DOID_8622)
Elliptocytosis 2: SPTA1
Tooth Agenesis, Selective, 5: STHAG5
Noonan Syndrome 4: SOS1
Albinism, Oculocutaneous: TYR, MITF
Oculocutaneous albinism type 2: OCA2, MC1R
  Oculocutaneous albinism type 2 (OCA2) is a type of OCA (see this term) and the most common form of OCA seen in the African population, characterized by variable hypopigmentation of the skin and hair, numerous characteristic ocular changes and misrouting of the optic nerves at the chiasm. (Orphanet Rare Disease Ontology, Orphanet_79432)
Oculocutaneous Albinism, Type IV: SLC45A2
Oculocutaneous albinism type 3: TYRP1
  Type 3 oculocutaneous albinism (OCA3) is a form of oculocutaneous albinism (OCA; see this term) characterized by rufous or brown albinism and occurring mainly in the African population. (Orphanet Rare Disease Ontology, Orphanet_79433)
HYPOKALEMIC PERIODIC PARALYSIS, TYPE 1: KCNE3, SCN4A, CACNA1S
Oculocutaneous albinism type 1: TYR
  Type 1 oculocutaneous albinism (OCA1) describes a group of tyrosine related OCAs (see this term) that includes OCA1A, OCA1B, type 1 minimal pigment oculocutaneous albinism (OCA1-MP) and type 1 temperature sensitive oculocutaneous albinism (OCA1-TS) (see these terms). (Orphanet Rare Disease Ontology, Orphanet_352731)
Paralysis, Hyperkalemic Periodic: KCNE3, SCN4A
Fragile X Tremor Ataxia Syndrome: FMR1
Empty Sella Syndrome: VSX1
Pituitary dwarfism 1: GH1
Megaepiphyseal dwarfism: COL11A2, COL2A1
Metatropic dwarfism: TRPV4
  Metatropic dysplasia (MTD) is a rare spondyloepimetaphyseal dysplasia characterized by a long trunk and short limbs in infancy followed by severe and progressive kyphoscoliosis causing a reversal in proportions during childhood (short trunk and long limbs) and a final short stature in adulthood. (Orphanet Rare Disease Ontology, Orphanet_2635)
Dwarfism, Pituitary: POU1F1
Keratosis palmoplantaris with periodontopathia and onychogryposis: CTSC
Hypermanganesemia with Dystonia Polycythemia and Cirrhosis: SLC30A10
Parastremmatic dwarfism: TRPV4
  Parastremmatic dwarfism is a very rare chondrodysplasia characterized by severe dwarfism, kyphoscoliosis, stiffness of large joints and distortion of lower limbs. (Orphanet Rare Disease Ontology, Orphanet_2646)
Buruli Ulcer: SLC11A1
Osteoglophonic dwarfism: FGFR1
Prinzmetal's variant angina: CYP3A4, CYP2C9
Split-Hand/Foot Malformation 6: WNT10B
Generalized Epilepsy With Febrile Seizures Plus, Type 2: SCN1A, SCN9A
Chondrodysplasia, acromesomelic, with genital anomalies: BMPR1B
